RHO GTPases Activate NADPH Oxidases
Homo sapiens, Harmonizome dataset Reactome Pathways 2024

Link: https://reactome.org/PathwayBrowser/#/R-HSA-5668599
Set type: pathway
Association: protein-pathway associations from curated pathways
Measurement: association by literature curation

Genes (24):
- S100A8 (S100 calcium binding protein A8)
- NOX3 (NADPH oxidase 3)
- PIN1 (peptidylprolyl cis/trans isomerase, NIMA-interacting 1)
- CYBA (cytochrome b-245 alpha chain)
- NOXO1 (NADPH oxidase organizer 1)
- PRKCB (protein kinase C beta)
- PRKCZ (protein kinase C zeta)
- MAPK11 (mitogen-activated protein kinase 11)
- NCF2 (neutrophil cytosolic factor 2)
- RAC1 (Rac family small GTPase 1)
- S100A9 (S100 calcium binding protein A9)
- CYBB (cytochrome b-245 beta chain)
- NOXA1 (NADPH oxidase activator 1)
- MAPK14 (mitogen-activated protein kinase 14)
- PRKCA (protein kinase C alpha)
- PRKCD (protein kinase C delta)
- PIK3C3 (phosphatidylinositol 3-kinase catalytic subunit type 3)
- NOX1 (NADPH oxidase 1)
- NCF1 (neutrophil cytosolic factor 1)
- MAPK1 (mitogen-activated protein kinase 1)
- RAC2 (Rac family small GTPase 2)
- MAPK3 (mitogen-activated protein kinase 3)
- NCF4 (neutrophil cytosolic factor 4)
- PIK3R4 (phosphoinositide-3-kinase regulatory subunit 4)
